Gene list: STK38
Organism: Homo sapiens
Source: Harmonizome dataset KEA Substrates of Kinases
Set type: kinase
Association: substrate-kinase associations from low-throughput or high-throughput phosphoproteomics data
Measurement: association by data aggregation
serine/threonine kinase 38. This gene encodes a member of the AGC serine/threonine kinase family of proteins. The kinase activity of this protein is regulated by autophosphorylation and phosphorylation by other upstream kinases. This protein has been shown to function in the cell cycle and apoptosis. This protein has also been found to regulate the protein stability and transcriptional activity of the MYC oncogene. Alternative splicing results in multiple transcript variants. [provided by RefSeq, Feb 2015] (NCBI Entrez Gene Database, 11329)
Link: http://www.ncbi.nlm.nih.gov/gene/11329

Genes (6):
AAK1 PANX2 PI4KB RAB11FIP5 RAB3IP STK38
